# protein localization to microtubule plus-end

Organism: Sus scrofa
Source: Gene Ontology annotations
Aspect: biological process
Evidence codes: IBA biological aspect of ancestor; IEA electronic annotation

A process in which a protein is transported to, or maintained in, a location at a microtubule plus-end.

Genes annotated directly (2):
- GAS2L1 (growth arrest specific 2 like 1): involved in, IBA
- GAS2L2 (growth arrest specific 2 like 2): involved in, IBA; IEA

Further genes annotated to more specific terms (1):
- ABL1 (ABL proto-oncogene 1, non-receptor tyrosine kinase)

Identifier: GO:1904825
Synonyms: protein localisation to microtubule plus-end
Parent terms: is a protein localization to microtubule end
Child terms with annotated genes: protein localization to cytoplasmic microtubule plus-end (1)
